Organism: Sus scrofa
Source: Gene Ontology annotations
Aspect: biological process
Evidence codes: IEA electronic annotation

Genes annotated directly (1):
- FOXB1 (forkhead box B1): involved in, IEA

Further genes annotated to more specific terms (2):
- ID2 (inhibitor of DNA binding 2)
- ERBB4 (erb-b2 receptor tyrosine kinase 4)

GO term: mammary gland lobule development
The progression of the mammary gland lobule over time, from its formation to the mature structure. A mammary gland lobule is a small rounded projection of the mammary gland.
Identifier: GO:0061377
Parent terms: is a animal gross anatomical part developmental process; part of mammary gland development
Child terms with annotated genes: mammary gland alveolus development (3)
